Gene list: non-membrane-bounded organelle
Species: Homo sapiens
Database: Harmonizome dataset COMPARTMENTS Experimental Protein Localization Evidence Scores
Description: Organized structure of distinctive morphology and function, not bounded by a lipid bilayer membrane. Includes ribosomes, the cytoskeleton and chromosomes. (Gene Ontology, GO_0043228)
Set type: cellular component
Association: protein-cellular component associations by integrating evidence from experimental studies
Measurement: association by data aggregation

Genes (1641):
RRP1, NOLC1, RRP1B, PCNT, KRI1, NOP58, DTNBP1, UTP6, DDX21, NES, EBNA1BP2, SEPTIN9, CDK5RAP2, CFAP97, TCOF1, NSRP1, KRR1, SUGCT, BCLAF1, SKA1, ACTN1, ACTN4, SLC35F4, RIMKLA, SMU1,
MPHOSPH10, ANAPC4, PSMD12, DCXR, RIF1, CTSB, IP6K1, NFKBIE, RHBDD3, ZNF519, NDE1, NECTIN3, USP36, CLYBL, MAP4, ANKMY2, UBTF, ZNF592, PCM1, TUT4, BMS1, TEKT2, TMEM131, INPP4B, USF3,
WDR3, EPS15L1, PCYT2, NOP14, CDHR3, NOP53, DKC1, TTI2, FHL2, FTH1, FLNA, RSL1D1, ODF2L, NOP2, PUM3, ZSCAN1, SUPT20H, CCDC59, KRT13, COL11A1, CLK4, SPATA32, TSPAN33, KARS1, PDCD11,
CFAP95, NAP1L1, SLC24A1, EXOSC9, NOC2L, IFI16, NIFK, NOP56, SHMT2, CEP170, NCAPH, C10orf95, EIF3F, MKKS, POLR1F, TTF1, PGM2, CALD1, ACAP2, TBL3, POLR1A, CCDC86, EXOC4, ZNF766, ANKRD40,
SLC10A3, POFUT3, MRM2, RAD51, INTS4, MPP1, SURF2, SURF6, CCDC136, KDM5D, ETV4, LUZP1, BRF2, RRP15, GINM1, SIRAL1, ZNF347, GTPBP4, PCGF5, ADAMTS20, CD74, CANT1, RPUSD3, TACC3, MKI67,
DNTTIP2, HAS3, TNFAIP1, TOP6BL, ZNF189, ARHGAP11A, FABP2, NUDT6, ZNF800, NME8, C8orf48, LIMA1, KRT24, PDLIM7, KIAA1671, CRBN, SRFBP1, BTD, GNL2, NSMAF, BPGM, NPM1, BYSL, ZNF507, SLC60A2,
MED24, SEPTIN2, HMGXB3, ZCCHC7, PLEC, FNBP1, RPL22L1, SRPX2, TIPARP, PLPP4, AKAP4, NUCLEOLIN, NCSTN, ZDHHC18, ACTL9, SYNJ2, PTPRE, IFT20, WDR37, VIM, SUB1, SMARCA4, MEOX1, POLR2F, OSCP1,
CDKN2A, XRN2, POLR1G, FMR1NB, DDX18, TERB2, RESF1, LRRC71, PNPLA1, WDR93, CCDC40, KIFAP3, ACTL6B, PES1, NUTF2, FSAF1, USP47, ADD1, KRT80, CCDC137, SPIB, CC2D1A, SEPTIN12, BRIX1, EFNB1,
KNOP1, CPS1, CRTAP, AAAS, ZNF112, PRKAR2B, PHACTR4, PHACTR2, ERGIC2, GSDMC, DLGAP5, PTPN18, LYAR, CHMP5, LRRC23, CCDC175, BBOF1, PSMB7, PSMB4, PSMB3, SNAP91, PIMREG, TP53I3, LRIF1, DENND2B,
GPATCH2, TTC28, TTC27, MCL1, SORBS1, FKBP14, FKBP15, FKBP11, FBXO11, STEEP1, MAP1S, CCP110, ILF3, NGLY1, NDEL1, PCSK7, PGLS, DYNC1I2, LAMB3, MPHOSPH9, MPHOSPH8, MPHOSPH6, MGA, RSRC2, ARHGAP40,
NUP107, CDC42EP3, CDC42EP2, CDC42EP1, CDC42EP4, XRCC4, OPTN, REG1A, REG1B, OSR1, SERPINB1, EXD3, EXD2, KLHDC4, HDDC2, GPR142, RIN2, ZNF415, GLIPR2, ACTN2, EZR, HEMK2, GPR157, TSPAN12, ALG2,
TRAPPC14, RDM1, KLHL18, MEAF6, NOTCH3, IFT43, CAPS2, ADIPOR2, IGBP1, EFCAB13, EFCAB14, WDR12, WDR18, FAM204A, KCTD17, CHMP6, EEIG2, AGPS, NSD2, ANAPC5, ANAPC7, PSMD10, PSMD13, RTF2, LEUTX,
EXOSC10, MOB2, CHPF, ZFHX4, DENND10, TRIM3, TRIM2, SIPA1, NLE1, CYTH1, TAF4B, AEN, CEP128, FSD1L, MRPS9, LSM6, PLCD1, H1-2, SOS1, CAB39, RYK, BLOC1S6, SLC38A6, NCOA5, CISH,
FRYL, IDI1, UBXN11, FCHSD2, FANCG, FANCL, CTSV, AFF4, PWP2, PWP1, RPAIN, PNO1, RPAP2, IP6K2, USP6NL, USP10, INPP1, RPL7A, TMTC2, TSPYL2, XIRP1, B4GALNT4, SIGLEC10, KIFC1, TNKS2,
TXN2, AGAP2, YWHAG, LRRC7, RRP8, TNFRSF12A, SCNN1D, PPID, PPIB, CAMSAP1, TPPP3, KBTBD7, KBTBD2, FAM91A1, RBM23, RBM28, ARL2, ARL6, TSR2, DCTN2, DCTN3, DCTN6, KNTC1, SPTY2D1, ABCB6,
ABCB8, ZYG11B, ZNF276, ZNF275, ZNF274, MKNK2, LRP4, MAP2, MAP7, CAMLG, TOM1L2, MAPKAPK2, EXOC3-AS1, SGF29, CCDC106, NTMT2, KDM2A, TRAPPC8, WDCP, FOXM1, CDCA8, ZNF846, ZNF593, IGF2, SSB,
THYN1, SLC31A2, ZFP90, PTDSS2, OBSL1, WAPL, CEMIP, KLK10, MRPL17, MRPL18, RNF125, RTRAF, DDX24, TWSG1, P2RX4, ZCCHC10, FBH1, FBXW10B, PHF3, MRI1, DST, ZNF81, TRPC4AP, NFATC2, NFATC4,
HELQ, TEKT5, KIAA0753, MS4A8, ZNF140, ZNF146, NIT2, TYSND1, LIAT1, NUP153, NUP155, MAPK3, MAPK1, SYNPO, HSCB, ZNF428, P2RY11, SFR1, DDHD2, DAB2, RAB29, OGT, TMEM138, ANKFN1, COQ5,
CLDND1, RIC8B, PHF8, WWC2, PHF6, PHF2, RABAC1, C2CD4B, RPS26, RPS23, ATRX, CHMP1A, C22orf46P, ENTPD1, CAGE1, KIF3B, KIF3C, VHL, APBB3, DIAPH3, TRIM52, CEP192, TNFRSF21, GNL3L, ERCC5,
MRPS10, TMEM131L, PFKL, CTTNBP2NL, PAGE1, MBP, CKAP5, BCL2L1, NEGR1, FAM193B, SLAIN2, CPA4, CLMB, PHAF1, SRP54, SRA1, SPATA2, GTF3C1, CD99L2, GAR1, SIGIRR, CHID1, KXD1, NPFFR2, ABTB1,
CIPC, POLR3F, POLR3E, POLR3H, FOXJ2, MPND, OAZ1, EEF1D, RPL8, RPL9, RPL4, RPL5, RPL3, FEN1, ZNF622, ACVR1, HOOK3, OARD1, ZSCAN12, ZSCAN16, ENOX2, WDR47, MKRN2, C1orf159, LHFPL2,
VPS25, MRPS18C, EDF1, SUPT16H, SCML2, SCML1, PRAMEF12, PCNX4, RNFT1, DGCR8, ZNF787, ZNF786, SMIM20, PGS1, GLOD4, CNKSR1, TBC1D13, MXI1, OTUD7A, OTUD7B, KIF9, GPBP1, PRSS8, PXMP4, BTNL8,
COL21A1, TYMSOS, S100A13, TCTN3, TCTN1, SYNE2, UBQLN4, DAPK1, BMAL1, HEATR5B, MYBBP1A, EFCAB7, PSMD1, SPIRE2, KDM7A, CEP350, GANC, TRAPPC11, ATP2C1, CERS5, MAN1A2, ZFAND2B, DDX60, MALT1, NMT1,
AHDC1, EDN1, STON2, UTP3, VANGL1, ANKAR, PLAT, ZNF701, ZC3H14, RNF111, DHX9, XPC, PHLDA2, SMAD7, ERICH1, TCEA2, TCEA1, CUEDC1, ADNP, TARS2, CDC5L, NSUN5, VILL, ATOSA, ATOSB,
CFAP36, ASAP1, SRRM3, ARHGAP29, DYNC1LI1, KCNK6, SCAF11, GTF2F2, ALPK1, UBFD1, KIAA1549, LRRC40, LRRC47, FNDC9, CNTROB, LLGL1, SPG11, MARCKS, COIL, CCM2, KRT2, KRT8, TMCC1, TFAP2A, TFAP2C,
RPA1, RREB1, PHC3, CFAP410, THAP12, VAX1, GP1BA, PYCARD, APOB, VCF1, WASHC3, CCDC57, MIX23, NUFIP1, ALAS1, CDCA7L, APBA2, TTBK2, DFFA, MRPL40, NEK8, AURKA, ACADVL, AXL, MRPS23,
ESAM, ATP5PD, MPZL1, NHERF1, DTWD1, CPE, SPATS2L, CMTM6, TRDMT1, CLK3, ACVR2B, LYSMD4, C11orf68, MTCL2, PPP2R1B, PBXIP1, LIG1, MRM3, TMEM187, TMEM186, TAF5, FNIP2, PSMA3, PDCD7, RIOX2,
RPIA, ZNF670, ARL11, WDR74, PCF11, ZFP69, ZFP64, ZFP62, CALML5, PCIF1, NDOR1, PACRGL, PPDPF, DNAJC28, BAG2, UTP11, ABHD3, AKAP11, USO1, MRTO4, ZNF654, PPCS, PSPC1, TBC1D20, C1RL,
WDFY3, AK9, TBCA, EXOSC4, TULP3, INCENP, SKP2, LRRFIP2, PRRX1, ERP29, FAM53A, PARN, SLC7A5, IPO9, IPO4, STOX1, FADS3, CMPK1, CEP72, DLG3, GREB1L, PELO, PAFAH1B1, PAFAH1B2, STARD13,
CERCAM, SHLD2, NAE1, MMP9, NGDN, USP37, KIF26B, FSTL5, AKR1A1, TMX1, ZC3H8, ZC3H4, ERAL1, APOL6, LCP1, DDX10, LAMP2, NCAPG, TRPM2, BCAS4, CD82, ZBED5, SCAND3, GALNT11, KIAA0825,
PIK3R3, TICAM1, CECR2, ARL6IP6, PDGFA, SQLE, DGAT1, SZT2, SYTL5, SYTL4, SYTL3, MTRR, MSL3, EVC, MFN1, SVIL, PTPN6, PSMA1, ENKD1, AGPAT4, AGPAT2, UBR3, UBR4, NCKAP5, TEX35,
SMG7, SMG6, GRWD1, AHSA2P, GSTO2, GSTO1, KRABD3, KIF18A, KIF18B, EIF3L, EIF3A, NOL11, BARD1, DNAJB9, RNF141, NTAN1, INPP5B, INPP5J, VPS37A, HOMEZ, ADAM23, ADAM22, CPT2, PMS1, PMS2,
OSER1, SLC19A2, MED12L, NXF1, PGM1, PGM3, PPP1R12A, PPP1R12B, TAS2R42, KCTD6, KCTD4, SLC38A10, PXN, ESF1, USPL1, UAP1L1, MMP15, ZC2HC1A, SCLT1, ALG14, RIOK3, RIOK1, DDX59, DDX52, DDX50,
DDX51, DDX55, DNAH5, FAAP100, GNB5, CDCP1, BPTF, SS18L2, ZNF404, ZNF408, FLNB, DPH6, DCAF13, DCAF10, PAPSS1, TXN, HMMR, RPRD2, KLHL23, PSMD9, C2CD2L, SGMS1, PRC1, GTPBP10, AFG2B,
ZNF397, POPDC3, SPIN4, DDAH1, CRELD1, GALNT6, KIF1B, NSFL1C, LAS1L, COPB2, HPF1, POFUT1, SNX16, SNX15, SMTN, ZNF619, MAP4K3, NRG2, EIF4EBP2, PXK, ZFC3H1, STAG2, STN1, EEF1B2, IQSEC1,
XPO6, GIT2, SLIT2, QTRT2, PDE8B, MED8, MDN1, AMPD3, UTP18, TET1, RUSF1, PITX1, AXIN1, CSTB, ACADS, SUCO, NFE2, AMIGO3, EYA4, EYA2, SMARCB1, IGFN1, GPRC5B, RCN2, TRAF3,
TRAF6, POLR1B, ELL3, ELL2, DHRS1, DHRSX, EN1, MAP3K9, TLN1, STRN, FAM161B, TOP2A, FGF5, CMSS1, IDH3G, IQCB1, FLOT2, EMC3, BSDC1, ARID5A, MEAK7, EXOC1, EXOC6, CENPE, SSH3,
CENPU, MIF4GD, TRIB3, DHX34, ZNF768, ANKRD45, MRRF, KANSL3, KANSL1, RBM33, RBM39, SPAG1, TMEM132C, DNHD1, ARHGEF28, UBASH3B, SPRING1, C12orf43, CFAP54, PRDM1, NBEAL1, HARBI1, ZC4H2, ZNF263, VLDLR,
FTSJ3, BRME1, INTS6, MYL5, VPS50, CLEC16A, PBDC1, MAP2K5, BORA, DEMA1, GYS1, ETV6, THSD4, RETREG2, ZC3H15, BEGAIN, ATG4A, DPYSL2, TMC3, CFLAR, LARP4B, RAC1, UXT, DNAJA2, DNAJA1,
MRPL23, RAPH1, DGLUCY, CTPS1, CEP57, MYO10, ZFAND6, ZFAND1, EIF1AD, SMAD4, RASSF4, CHD3, CHD2, TTC4, CAPG, PRDM10, QRSL1, SBF2, DBN1, PSTK, NOVA1, PPP1R7, CAMSAP2, ACAT2, TPCN2,
CDK12, CDK16, BFSP1, FAM216A, MMP24, B3GNT5, YIF1A, CSKMT, RAB3IP, TRUB1, TMEM200C, LBX2, GET3, METTL25B, SLC44A2, ENGASE, C1D, WWC3, SMDT1, RNF8, SIRAL2, RAPGEFL1, HIPK1, LARP4, LARP6,
CDKN1B, PELP1, S100A3, S100A2, LONRF1, URB2, NUDCD2, NUDT17, STX8, STX6, RPS3A, LGI2, TMEM143, KIF2C, KIF2B, ENSA, SUSD6, CCDC38, CCDC34, PLK1, PLK4, MAGED2, ATP8B2, STC1, ZBTB33,
ZBTB37, TRIM46, TRIM41, PFDN1, PFDN2, PFDN5, RTN4R, MON2, HMGN5, HMGN2, MAD1L1, TTLL9, ZNF354A, SAXO6, WDR90, BMAL2, SHCBP1, C14orf39, NOC4L, PKN2, CSNK1D, EHBP1L1, SMIM8, SREBF2, ZNF320,
SLC28A3, DIMT1, SPNS1, ACTL7A, HEXD, CA13, CA11, RAB23, PPP2R3A, RABGAP1L, CEP97, COX10, UQCC6, TUB, CHCHD1, PNKP, TDRKH, SLC3A2, CTDP1, ZSCAN25, WDR55, MACIR, MFSD6, TACC1, TACC2,
ZNF557, RPL26L1, RPL34, ATF4, ATF3, ANKS6, BHLHE40, GFPT1, ECHDC3, TRA2A, DNTTIP1, KATNA1, KNSTRN, IRS1, GCKR, UBE2K, NAA10, UBE2T, LIPT2, ANKRD10, SUSD1, HAUS7, HAUS2, TNFAIP3, MARCKSL1,
RBM3, COA4, FBLN1, CYLD, ZNF185, VRK1, CRYL1, FAM184A, FBXO7, FLII, SIRT2, SIRT7, OFD1, SNAP25, SNAP29, CCT8, CCT5, STAG3, SWI5, LDLRAP1, TSEN15, SNX7, SNX5, NEU3, MED12,
MED16, HMGA1, SLC30A5, CNN3, FNDC7, DRAM2, RPL13A, APEX1, CLEC11A, RPP38, TCHHL1, RPP30, DENND5B, CEP152, CEP20, PROCA1, ZNF44, NOL8, NOL6, OLIG2, CDC45, CDC42, C6orf52, LCORL, APOA4,
SLC16A3, ARHGAP33, ARHGAP39, SLBP, HIF1A, ABCF3, ABCF2, PJA1, PRKAB1, LRCH1, LRCH2, ZNF106, PEX14, FAM174C, C19orf25, DCUN1D5, AVEN, RPS19BP1, ALS2, CCDC149, CCDC148, MT-ATP8, FAM3A, OSBPL3, ERMP1,
CCBE1, LMO7, ATPAF1, LARS2, ZNF75A, MARCHF7, GSKIP, TIAM2, ATG10, FRMD8, VSTM2L, FRMD1, GSTM3, MCM2, CCDC61, SLC25A48, OTULINL, ANKEF1, PDZD8, PACS1, ZBTB43, TREX1, MRPL53, DRC9, DSTYK,
ATXN2, MICALL1, PEAR1, EEFSEC, NIBAN2, DYNC1H1, RWDD4, MDH1, PDRG1, CASP8, DOLPP1, AKT1, KRT23, KRT20, NCF2, OSGIN2, MAP7D3, MAP7D1, IRAK4, ACVR1C, PDLIM4, PDLIM5, TTC39A, DYNC2I1, PPFIA3,
IER5, CYB561D2, BUD23, TMT1B, MBLAC2, ATXN7L2, CATSPERQ, LSM7, PCDHB4, RPAP3, TMTC3, CPNE3, ZNF668, ZNF669, OSBP, MCEE, PDIA5, FIRRM, TSG101, ATE1, CXXC5, HOMER2, THAP6, YOD1, CROCC,
TXNDC2, PRMT9, PRMT7, PRMT5, DHDH, DHX57, PRICKLE3, TMEM120B, ANKRD24, ADM, KALRN, N4BP1, N4BP2, HEATR3, HEATR1, DYRK1A, MTDH, SLC46A3, H1-10, SDR9C7, H1-0, FIGNL1, COBL, ADCK2, DUS3L,
CUTC, ATP11B, TRO, TSPOAP1, ARFGAP2, NPM3, NEK1, TMEM25, VWA5B2, PUS7L, BNIP2, WDR83, WDR89, USP28, C1orf50, JTB, NUAK1, NUAK2, FGD4, KEAP1, MEGF6, ZBTB5, CARD10, GLCCI1, MAPRE1,
OBI1, MED21, MED20, MED27, SEPTIN5, SEPTIN7, SEPTIN3, PARP2, ZCCHC9, ZCCHC2, RENBP, ARID3A, RAE1, NELL2, BTN3A3, GCLC, PKDCC, NYAP2, ATP6V1F, DTL, ATP6V1H, RELL1, ZNF16, RRN3, NFE2L2,
P3H1, ARAP2, ZC3H11A, CYB5R1, BCAR1, BCAR3, LURAP1L, CD2, NUSAP1, AACS, BAZ1B, ABCC8, ABCC4, GOLGA3, PTMS, RCOR3, SLFN13, CAMK4, CCDC117, MCM10, SIX1, RETSAT, EIF2B4, EIF2B5, FAM32A,
MYBL1, TARS1, MYCBP, NDRG1, NDRG2, NDRG4, SRSF5, SRSF9, CLNS1A, TIMCC, TIMM17B, PIGO, PIGR, NTRK3, TMA7, CRY1, MLH1, AKAP7, AKAP9, CETN3, PCLO, PHRF1, DNAJC8, DNAJC5, DNAJC6,
RNF157, CDK5RAP3, MTCL3, ANGPT4, TAOK2, SERGEF, ERBB3, SHC1, SMPDL3A, FRMD5, DPF2, VPS45, RRP36, ZRANB3, ATP9A, SNRPA, NCAN, DDX49, ZNF174, ZNF175, DDX47, DDX46, ELAVL1, LSM14B, HINT3,
SNORA25, RMC1, IFI27L2, TM6SF1, TXLNA, FEZ1, FEZ2, ATP6AP1, ATP6AP2, RBBP9, RBBP8, RBM34, RBBP5, MPRIP, THUMPD3, MLLT1, SYNJ1, CDC7, RPS11, EIPR1, IFT22, RNASEH1, DMP1, WDR35, DYNC2I2,
EIF4A2, KCNC4, GIGYF1, TLE1, AUNIP, TFPT, TFPI, LTBP1, LRWD1, REXO2, REXO4, CCDC15, ZNF280D, STAR, TRIM68, RAB15, WASL, RHOBTB1, INO80E, INO80C, LRP12, AGA, ZSWIM1, COL1A1, HMCN1,
BBLN, UTP23, RAB11FIP3, RAB11FIP5, FAR2, GAS6, SH3PXD2B, SMARCA2, MRPL4, MRPL3, IDO1, TMA16, ULBP3, UQCC1, HOXC8, RBMX2, POLR2G, POLR2C, ITFG1, SUMO1, ING1, TMEM17, PRSS12, UBLCP1, MTMR4,
TACSTD2, DEPDC1, DEPDC7, SCYL3, STXBP1, STXBP4, ICE2, ICE1, PRKCI, YJU2, ZNF573, RPL13, RPL18, RPL19, CENPB, CGREF1, PLEKHA4, BLTP1, JAZF1, CGNL1, TIFA, PODXL, CAPRIN2, A2M, COP1,
TRMT6, TRMT5, IWS1, TIMM13, RNF25, RNMT, CCDC127, CCDC125, STK24, DTYMK, KDM4A, CRACR2A, TAGLN2, MIS18BP1, NOP16, GSS, GSN, ATP2B1, NFATC3, NUB1, ID2, ID3, GLI3, ORC1, OSGEP,
CYB5B, CHLSN, MRPL34, RECQL5, GTSF1, GON7, NLK, MTMR11, PPM1E, PPM1B, GINS4, RMND5A, SPAG7, SANBR, SOCS7, SOCS6, PGRMC1, CMAS, SAMD15, STARD7, ARFIP2, DNAL4, DNAL1, GTF2E1, COPA,
GPR132, RAI14, PNPLA7, C21orf91, PRKRIP1, BRMS1, DPY19L3, TMEM115, SLC35A5, TOX4, METTL1, METTL5, MINDY1, ZNF687, NCAPD2, CCDC88C, DLK1, SMC6, LTV1, TXNRD1, MCM3, CRYBG1, IQGAP3, TOR1AIP1, MBIP,
STRN3, COL13A1, ANAPC11, MYC, TRMT1L, SPC24, CCDC66, TBC1D9, MRPS31, HSPA12B, FRMD4B, GATA3, TAF13, TAF1A, TEX264, VSIG4, CSK, SH3BP2, CYB5D2, BCO2, DTD1, AATF, ABHD14B, LY6K, BUD31,
XKR4, HJURP, ARMC9, TTK, DAP3, SRPK2, RPN1, DMAC2, TMEM42, SEPHS2, SNAPIN, ASRGL1, KIF5B, RPL26, RPL21, ATG5
